Set: autophagosome maturation (GO:0097352)
Species: Drosophila melanogaster
Database: FlyEnrichr library GO Biological Process GeneRIF Predicted zscore
Set type: genes predicted for the term from their co-expression with genes already linked to it

Genes (16):
mTerf3, Wdr82, Arp3, Septin2, Ykt6, GABPI, Cdk5, boca, DCTN2-p50, Sec6, Papst2, cpa, Ced-12, Dd, tsr, Ssu72
